Phenotype: increased thyroid tumor incidence
Species: Mus musculus
Database: Mouse Genome Informatics, Mammalian Phenotype annotations of single-gene genotypes
Description: greater than the expected number of neoplams in the thyroid occurring in a specific population in a given time period
Identifier: MP:0010316
Synonyms: increased thyroid tumour incidence
Parent terms: is a abnormal thyroid gland morphology; is a increased gland tumor incidence
Child terms with annotated genes: increased thyroid adenoma incidence (5); increased thyroid carcinoma incidence (7)

Genes whose perturbation gives this phenotype (4):
- Prkar1a (protein kinase, cAMP dependent regulatory, type I, alpha): Prkar1a<tm1.1Lsk>/Prkar1a<+> PMID:15930266; Prkar1a<tm1.1Lsk>/Prkar1a<+> PMID:20421483
- Rb1 (RB transcriptional corepressor 1): Rb1<tm1Tyj>/Rb1<+> PMID:12498715; Rb1<tm1Tyj>/Rb1<+> PMID:21788502
- Men1 (multiple endocrine neoplasia 1): Men1<tm1.1Ctre>/Men1<+> PMID:17409423; Men1<tm1Zqw>/Men1<+> PMID:12819299; Men1<tm1Rvt>/Men1<+> PMID:19620250
- Pten (phosphatase and tensin homolog): Pten<tm1.1Gle>/Pten<+> PMID:20194734; Pten<tm2.1Gle>/Pten<+> PMID:20194734; Pten<tm1.2Mwst>/Pten<+> PMID:20194734

Further genes annotated to more specific terms (7):
- Sptbn1 (spectrin beta, non-erythrocytic 1)
- Ret (ret proto-oncogene)
- Prlr (prolactin receptor)
- Rgsc1033
- Thrb (thyroid hormone receptor beta)
- Nbn (nibrin)
- Ccdc80 (coiled-coil domain containing 80)
